Organism: Homo sapiens
Source: GTRD 20.06 (part 2 of 2)
Method: at least one ChIP-seq meta-cluster of the factor in the promoter, -1000 to +100 bp from the transcription start site

Bound genes, continued:
SLITRK6, ROBO1, RNF19A, FBH1, TSFM, ICAM3, LRRC28, ZNF169, TXNRD1, C4orf33, RPL6, CHRNB1, ENSG00000268173, PMEL, ENSG00000176124, PPP2CA, CXXC1, LASP1, TRAPPC5, SMARCA2, TTC21B, TPD52, CEP70, MICB, ZNF550,
NSA2, BDNF-AS, SH2D5, SERPINB8, ENSG00000196741, COX15, ENSG00000235944, SLC9D1, WDR73, ZNF221, DLGAP1-AS6, CEP44, PSMB7, MRPL1, TMEM69, TRCR1, CHMP1B, TYSND1, AC073263.2, DSE, ING2-DT, LOC101929270, ZNF142, ENSG00000279446, AXIN1,
AHI1-DT, TLN1, RBBP5, KIF20B, ADGRG1, TXNDC12, XRCC2, GULP1, AC087749.2, CCN2, AC012615.1, GSK3A, SNORD42B, CCNDBP1, HAUS5-DT, TMEM248, PAK2, KCTD21-AS1, ENSG00000261423, BACC1, ENSG00000272677, ZNF574, LACTB2-AS1, RBM15, NUP155,
NSRP1, ADCK1, ENSG00000281501, GANAB, THAP1, MED20, PURB, GAR1-DT, MRFAP1L1, MRPS7, TRAM1, ENSG00000238166, RNF115, C14orf119, LINC02015, SAXO1, ALDOA, FAM3C, RAET1E-AS1, ENSG00000270607, ANKRD44, LETM1, STAT4, ACTN4, SLC38A7,
AP3B1, CDC6, XYLB, MACIR, H3-3B, TKT, GRWD1, FBXO47, MAK16, TOMM40, TRABD2B, AAGAB, ZNF44, MALSU1, ENSG00000258653, CDK5RAP3, ZNF282, AC007881.3, RNF150, PTPRK, ZNF232, GTF2A1-AS1, DNAJC9-AS1, PPP1R12A, SFPQ,
C1orf52, TOMM20, RRP8, BORA, CAMKK1, NFATC2, GABRE, TIPIN, SF3B4, CCDC167, FBXO42, DLST, AIP, BOLA1, ATG3, ENSG00000257379, MIPOL1, MORC3, ENSG00000245750, LINC01133, LOC124904048, ADAT3, AL358790.1, NRBF2, ENSG00000283580,
MMP24OS, SNHG7, TARS1, ENSG00000272617, FBRS, PDPK1, MEMO1P4, ZSCAN16-AS1, TLN2, ANKDD1A, RPL27A, COL12A1, ELOC, LANCL2, PLD1, ENSG00000235790, ST3GAL5, FERRY3, TAF12, SMUG1, CEP43, SNCAIP, CACUL1, ARPC5L, SNHG12,
WDR7, HACD2, MAP4K3, KIAA0319L, MRPL20, ESYT1, ENSG00000265008, FBXW7, C17orf100, HROB, TPGS1, C1S, VASP, DNAJC21, ZNF223, TXNL1, FBXO4, MT-CO2, SLC25A24, CASC2, YWHAZ, BAZ2A, DYNLRB1, NOC4L, RPLP1,
RAC1, AC242426.2, SOX2-OT, ZNF84, CLCN7, BAX, PMPCA, ENSG00000229694, ADTRP, TOB1-AS1, ECE2, OAS1, POLR1F, RAB1A, MCM8-AS1, TMEM160, LOH12CR2, CBR3-AS1, PRKCH, MIR3143, RYK, DOP1A, B3GALT9, FBXL14, LINC01990,
NCKAP5L, TRIM52, ENSG00000116957, NFS1, PRPF39, ENSG00000249572, SCAMP4, ZBED6, PROCA1, ULK4, POLE3, RPL9, TOR1A, HHIP, ADRM1, LINC02226, KIAA1328, WASF1, GID4, AP2S1, MYL5, EFEMP2, CNOT12, ERGIC3, C9orf43,
CPEB3, IRAK4, PAIP1, ENSG00000203804, SH2D3C, EXO1, MED4, ENSG00000228933, CCDC24, ENSG00000279257, HTT-AS, SCAF1, DUSP19, NDUFB6, ENSG00000279742, CYBC1, TSTD1, SEC61G, ENSG00000234695, PEX39, ATE1, NDUFAF3, CTNNB1, MINK1, LIPT2-AS1,
ENSG00000272853, ENSG00000267321, ATG2A, DLEU2, H2BC13, PYCR2, NLGN2, IFT20, ZCWPW2, EMC3, CCDC43, KDM4D, SEC31A, ZFPL1, RPS27L, LINC02846, GTF2B, SAP130, TRMT5, HAX1, LENG8-AS1, CDCA4, AC020978.5, GET1, ZNF496,
DNAJC6, SYT12, MOB3B, PARPBP, ENSG00000268364, PMS2, TIMM21, CASP8AP2, RRP15, ADAM10, ENSG00000231840, EME2, ENSG00000279539, AP005137.2, KLHL28, SH3GL1, MBNL1-AS1, SEC22C, TOMM5, PPP4R3B, PMPCB, DUSP14, OSBPL8, ENSG00000271918, ENSG00000271099,
FKTN, ENSG00000180071, RER1, PKN2, PEX12, ELOF1, TACO1, DCAF13, ENSG00000249494, YJU2, THAP12, RN7SL525P, ENSG00000229388, ENSG00000180385, RO60, XRCC5, PJA2, THEM4, RERE, ACTG1, TXNDC9, TMED2, ISL1-DT, STK32C, ENSG00000203761,
B3GAT3, PCNP, NECTIN2, ZNF234, NKAIN4, PSMD11, TRIM21, AC099541.1, TXNIP, PNPLA8, DIAPH3, GTF3C4, WDR44, ENSG00000263293, H2AC6, RRM1, DYNLT1, SPTY2D1, SESN3, NAA40, BLOC1S5-TXNDC5, ENSG00000274086, ENTPD4, GALK2, UTP15,
UBA1, RPL13A, AC087392.5, ARHGAP27, ENSG00000257135, MFSD8, ENSG00000228512, PGBD4, NBPF11, ODAD3, ZNF721, TMEM74, RBBP9, ZZZ3, ICA1L, DIAPH1-AS1, SLC25A5-AS1, ATF6, HNRNPUL2, AL356488.2, VPS9D1, ZKSCAN5, GIN1, ENSG00000226239, ABI1,
COX14, CSAD, GUSBP1, ENSG00000267261, AFTPH, CCDC157, ARHGAP40, AC074212.1, DHX16, TMEM231, IL5, VWA7, SYMPK, ENSG00000272916, U2SURP-AS1, PROCR, SCAPER, MIR6068, C11orf58, ST7L, ARL5B, CGRRF1, FLNB-AS1, ENHO, ENSG00000248925,
DNAJC2, SDSL, LRRC37A3, C19orf73, TNPO3, ABCA15P, SEC13, LRRC37A5P, ENSG00000235354, ESS2, ZNF217, TLCD1, TMEM70, RAB3D, TENT5A, FAM50B, NECAB3, HOMEZ, TMEM208, HARS1, NOSIP, ATL1, MED18, ENSG00000283189, FAM162A,
OTUD6B-AS1, EIF2AK1, ANKRD39, ENSG00000256591, PYROXD1, HSPA9, TIGD6, ZNF696, DAXX, BANF1, RIPK1, LARP7, HIGD2B, TTC17, ZMPSTE24, APOLD1, AC145285.6, PRKCSH, AC243571.2, U2AF1L4, LAMA4, SLC11A2, PSMD12, RTTN, ZFP90,
BRIX1, ENSG00000272894, TRIM45, ORMDL3, EMD, SERP1, ESF1, TTC3, SLC30A1, NANS, SNORD43, DCAF12, ZNF25, MIR638, MEIS2, MAPT, ENSG00000279879, GRK6, NIBAN3, HMGN3, FAM13A, SNORA78, VMA12, ENSG00000266904, DDX47,
MRPL55, ZBTB33, PSMF1, TMEM43, POGLUT2, ARHGAP28, AC131235.3, CDK12, CAST, RABIF, GPBP1, PHYH, AP000944.1, SCAND1, BIVM, HMBOX1, YAE1-DT, DNAJC16, H2AC13, MIR4727, ELF1, GNS, TXN, SGO2, AHSA1,
PPAN, EXOSC8, SRSF7, TRMT61B, AK5, PFDN2, PTER, CDKN2AIP, PTCD2, RNF130, REV3L, CRLS1, DERL1, ZNHIT6, HPD, CNGA4, PHLDB1, H3C13, LSM12, ALG12, FBXO46, COPB2, ENSG00000197182, RPS11, SELENOM,
GATAD2A, RNF19B, GOLGA5, FAF1, ENSG00000229989, RRP12, WRAP53, AATF, GADD45GIP1, NCBP3, SEPTIN10, PDCD11, CYTH2, ALDH3B1, C12orf76, AL627171.1, USP19, PSENEN, EIF3E, POLR2D, NIFK-AS1, SMAD6, ERMP1, RTN3, DOCK7,
CALCOCO1, CEP57L1, DNPEP-AS1, CAMTA2, CRB1, DMTF1-AS1, GFOD2, GBA1, AHI1, ARRDC1, AC114489.1, TRIM46, LOC124901582, RANBP3-DT, TXNDC15, AMOTL2, PHC3, ENSG00000283563, BAG1, RNF141, ENSG00000196295, SUGT1-DT, TMCC1, CHAC1, TRIDDENT,
GINS1, HMGN4, TREX1, HOXC13, ZFYVE19, RAN, AMPD3, DAGLB, PFDN4, TTF2, ENDOG, MED17, PURA, MAST1, SNORD13, HNRNPF, TMA7, TMEM38A, GPR37, BAMBI, SPCS2, SLC27A5, PABIR1, BCL2L2-PABPN1, LINC02265,
FAAP20, SLC35B4, AC074286.1, ARMC2, LINC02518, PRANCR, SNORD26, NUP98, AC132872.1, PALLD, TMEM41A, XPR1, LOC124900372, RHOF, ZNF436-AS1, RAB33B-AS1, RAB5B, GSTCD, RN7SL1, GCAT, LINC00707, PRPF40B, NUMBL, TESK1, ASPSCR1,
GPN1, BCL2L13, ENSG00000223473, FMR1-AS1, EIF2D, TTC39C, GRK5, ACAD9, LOC100419318, LOC100505942, WRAP73, MRPS18A, FAM174A, COPB2-DT, DXO, TMEM198B, CRYAB, NCOR2, PTGR2, PTGER4, CISD1, MED22, ZNF7, ZNF766, RPL35,
KLF2-DT, SHARPIN, POFUT2, NEK2-DT, TAMM41, GTF2IRD1P1, CS, CXCL8, CDK14, VPS45, RLIG1, SLC4A2, RELT, VMP1, LANCL1, WASF2, ERCC5, AK7, TBCEL, TUBB, FANCB, ZFP37, GEMIN5, CCDC51, MIR4519,
ENSG00000256861, BYSL, TPD52L1, GNAI3, AC003991.1, IFIT2, MCCC1, AP001432.1, SRSF11, PIGS, ENSG00000248884, FXN, ENSG00000259347, CEP89, MIR4716, RBMS1, RN7SK, CYB561A3, DNLZ, SMAD7, NUCKS1, TATDN3, BCL2L2, SNORA21, CCT6A,
LOC93429, ACTN1-DT, U2SURP, OSGIN2, DCAF8, LHX2, NKAPP1, PIGW, MAMDC2-AS1, MAP2K2, ENSG00000262099, MARS1, CDC37L1, EIF4A3, LRIF1, ENSG00000245322, CCPG1, ENSG00000255104, CFAP20, FIS1, ENSG00000280129, TXLNA, BMP1, PSMB1, SLC38A6,
LNC-LBCS, WDR36, UQCC3, CHIC2, TOR4A, ENSG00000261427, LINC01108, NHLRC1, CLDN16, MIP, ANKRA2, LINC02815, GFPT2, SLC2A11, SEPTIN11, TRIM62, ENSG00000256030, WDR3, SERGEF, MBTPS2, SSBP2, CPEB2, AC026691.1, ELAC2, FBXL17,
SNHG31, ENSG00000267314, SREK1, GLB1, ATAD2B, Vault-3, AC011445.2, TAP1, ENSG00000280571, TM2D3, NOL4L, STK10, MAPK8IP3, MYL6, SMAD3, GYG1, MIR762HG, PI4KB, TBL3, APBA3, MAF1, DNAJC1, AURKAIP1, CSRP1, HSPA2,
COQ9, LOC124903523, RFK, HMGB1, TNPO1, TSNAXIP1, ENSG00000229498, NFIA, NR1D2, HIST1H3B, MGAT5B, RRAGA, NTMT1, C11orf91, ASB6, NECTIN3, ATL3, ATG10, SMG8, HDGF, ZNF548, ENSG00000224897, ENSG00000270876, SPAG1, CREBL2,
FLOT1, MAP4K3-DT, ENSG00000228327, KHK, CDK10, BCL9, YARS1, AL162171.1, CNNM4, RRP9, BUB1B, FHOD1, ENSG00000255432, SSBP1, MED26, TRAF4, EIF3H, POM121, PIKFYVE, RASSF1, MIR4733, ITGB3BP, SLC25A20, MUS81, AL442128.2,
GMFG, UNK, GRPEL2, CACNB3, USP36, ULBP3, ATP8B2, TUBGCP3, CEP57, COASY, GNG12-AS1, KATNBL1, GGCT, NRAS, RTL8A, RASA4B, MTHFS, RNF167, RPL36, RIMOC1, DYNLT2, ENSG00000269749, ENKUR, PLAGL2, GNB1L,
PFKFB2, ZNF252P, ALKBH2, THRAP3, CENPF, PPP1R3E, KLHL12, LINC01778, PSMC3IP, ENSG00000224361, PCLO, AMN1, TRIM35, NCOA5, KLC4, FBXO28, SINHCAF, RIOK1, ZNF767P, FER, KHDRBS1, EXOSC4, MLLT3, RALB, SNORA14B,
PEX1, TMEM167B, FAM76B, GMPS, EPHX1, FMR1, CDC42EP2, AC011601.1, CD300LG, HLF, PPP2R3B, TMEM14C, ZNF227, RHEBL1, CARNMT1, RANBP3, SKP2, ERMARD, BFSP1, ZNF607, IRF9, ARL8B, PDIK1L, NDUFB8, LOC124905134,
DNAJC25-GNG10, ZNF354A, FUZ, ENSG00000239523, UTP23, NME6, MISO1, ZFYVE1, PCAT7, HIP1R, TRAPPC9, SKI, H2AC12, ZC3H18, DPH5-DT, RUMY1, RNF7, DGKH, OBI1, GSTP1, TRIM56, DGKZ, EXOSC9, TFCP2, SENP3,
NAP1L1, ZDHHC4, PITPNM1, DUSP23, EIF3L, DNAJC19, CAVIN1, BHLHE40-AS1, ISG20L2, ADM, PER2, C2orf92, ANKRD31, WARS1, RB1-DT, ELOA, TDRD10, DDIAS, MZT1, BECN1, CSRNP2, SEC24A, PLEKHG4, ANO10, RAI14,
RNF24, TMBIM1, AC134772.1, NUBP1, ARGLU1, SNX33, ARHGEF12, PRKAR2A, KLHL27, TBC1D31, TM9SF2, TRA2B, LMCD1, AC005696.1, SETD1A, ZNF593, EXOSC6, GPBP1L1, ELMOD2, SETD9, DUSP16, MAP3K3, DSTN, KRTCAP2, LOC646012,
STEAP1, ATG16L2, TFEB, ING3, ANKRD1, TSPAN1, PDK4, TTLL1, DEPDC1, AL133551.1, ANKRD40, TMEM170A, TIPARP, PTTG1IP, GOLPH3L, CASP9, PA2G4, RHOT1, FBF1, MIR4710, CA5B, EIF5A, XPC, TMEM71, PRKRA,
ETV3, CYTH1, TMEM168, UTP18, ENSG00000259080, AC135371.1, FAM43A, NDUFA11, MBNL2, TBC1D23, RAB3GAP2, LOC105373496, MCM2, KDM8, RAB29, DCAF6, MOB3A, SLFN12, NCOA3, MTG1, ENTR1, BFAR, EDC4, FAM24B, INTS5,
FAM229B, MALAT1, TENT4A, ALKBH8, VPS9D1-AS1, ENSG00000260101, AP003031.1, SNORD25, EMSY, ACAA1, PSMA1, ZNF627, C22orf46P, ERP29, PNKD, GGCX, AC242426.3, MTLN, RPL10A, KIF11, GNA12, ANKRD17-DT, PELO-AS1, AC116036.2, DFFB,
EIF4A2, NAGA, MRPL40, TTC33, HAS2, AQP5, MFSD12, TBPL1, VPS29, LOC124903931, NIP7, AC006238.1, EOLA1, EIF5B, GDF5, CTDSP1, EFL1, NR2F1, AKAP2, VDAC1, EEF2K, MFN1, ANKRD17, DNM3, AC068205.2,
KIFC1, RNF139-DT, MRPL11, DUS3L, IGF1R, ZNF589, ABCF1, GORAB-AS1, SPART, CDKN2C, RPL22, COMMD2, DENND3, RPRD1B, UCP2, ROMO1, NUP107, STOML1, NUPR1, EIF1, TCEA2, ARHGAP17, KBTBD7, HSPB2, CINP,
SDHAF2, CEP83-DT, PRPF18, FOXA3, SCAF4, LIMK1, ABCA3, SEC63, RBM17, ACBD4, KIF2C, C5orf34, CCDC146, MRPS15, AL451069.2, DCDC1, DLG2, NFIB-AS1, ENSG00000280440, SLC36A1, KYAT1, RPS14, ING2, MANBAL, VTA1,
BIRC3, C16orf95, FO704657.1, IRF2BPL, CPT2, ZSCAN20, CD151, CSRP1-AS1, AFF4, SMS, HEMK2, ENSG00000253603, TMEM222, EPDR1, ELK4, ZNF284, LOC105371062, RBM12, AP001172.2, PLCD1, PRDX2, DUSP18, RPS29, SLC39A11, TOMM7,
NDST1, CTNNBIP1, DHCR24, SREBF2, SERF2, CHKB-CPT1B, XPOT, METTL16, UEVLD, SF3B5, GPRC5D-AS1, ENSG00000273217, BCL2L11, CERCAM, TRAFD1, PLAU, POLR2J3-UPK3BL2, LMO1, VAPA, HSPA1A, GANC, GON4L, NIPAL3, EXOC7, THRA,
TBL2, SART1, ENSG00000272980, ENSG00000249085, SPDL1, DHX38, CLIP1, ADAT2, JUNB, NSUN2, EYA3, NR1D1, SSR2, VAC14, KHNYN, CATSPERG, ASB8, BTRC, PARVA, ENSG00000267002, LINC00662, PSMA6, ZNF782, TMEM115, GABARAPL1,
APEH, ANLN, ATG101, AQP7, CARF, MAP3K6, NAA80, RNF41, AL139384.2, FUCA2, TIMM10, SLC66A1, FLRT3, ZNF573, AAMP, C16orf86, ZNF410, TMED8, MAPKAPK3, C1QTNF6, ICE1, GSR, NDST2, ENSG00000227110, AC090527.3,
APH1A, PSMD8, PRMT9, SETDB2, ARHGAP15, PABPC4, AL359258.2, SSNA1, FITM2, NOXA1, LIG1, LINC01962, PMF1-BGLAP, GRK4, GOSR1, DNAJC24, RAB11FIP2, FGGY, SDC2, SCRN2, AC010997.3, CDIP1, FDXACB1, MRPS10, DPY30,
GLI3, CABLES2, MRPL30, PPP1R3C, MFSD11, RAB21, CUEDC2, KIAA2013, HEATR5A-DT, ACKR2, ARL14EPL, PARL, SNRPA1, AC008083.3, SERINC3, LOC124900275, MIR6860, CDKN1B, UBE2J1, CASTOR1, HDAC7, LAMTOR5, ENSG00000267475, MNMIP1, THBS1,
PNISR, LCMT2, ENSG00000248275, RPS6KB1, RPS6KA1, POLDIP2, TLE3, ENSG00000270177, CBX3, C10orf88, PMP22, TIGD1, INTS14, SNRPA1-DT, LINC02777, AC068418.1, NBEAL2, ZBTB37, DARS1, TBC1D25, FZD2, ERGIC1, HACL2, OXSR1, CTU1,
AC233992.3, CXXC4, CLP1, ZNF239, ALG3, UBXN1, RAD51-AS1, RBMS3-AS3, TMEM106B, IFT46, GET4, USP12, AC005355.1, ZNF56P, TBC1D30, BISPR, NOLC1, AC093904.1, MACROH2A1, GAREM1, ZNF451, STAM2, FH, MIR3180-4, PRECSIT,
C5orf22, MT2A, OSER1-DT, RGL1, CPSF4, MAPKBP1, RPL7A, PIF1, TLE1, NECAP2, ATP5ME, EPHA5, ENSG00000257303, SORBS3, NDUFB7, METTL25B, EOLA1-DT, NAPA, DENND4C, GNAL, ZNRD2, RPA3, CUTA, CPSF1, MIR4458HG,
SMAP1, TOE1, ENSG00000237126, FAM217B, CHMP2A, PPM1A, C1GALT1C1, ISL1, RIC1, SRSF5, SNUPN, SLC25A5, ENSG00000145979, PUM1, LOC124903629, AC087239.1, RPL8, LBHD1, CCNT1, MAPK14, SERTAD3, NUDT16-DT, RNASEH2C, DCAF11, TBC1D19,
ZNF83, TMEM128, SYNJ2BP, ZNF189, AC005972.3, ENSG00000240790, PDCD6, SGMS2, OSCAR, BCAR3, MYBBP1A, SPEF2, CHMP5, RCC1L, LAMTOR2, ARMH3, ENSG00000258999, NEAT1, NABP1, ENSG00000250938, ZNF230, RNVU1-6, TCF19, YLPM1, CD274,
AC062015.1, PHB2, OTULIN-DT, ENSG00000272172, RAB5A, CYP20A1, RLIM, KCNJ2-AS1, YY1, NKILA, MED31, LARP1, ANP32B, DSTYK, NKAP, HMGN1, SDAD1P1, USP6NL, AC005972.1, CAV1, ENSG00000105793, TMPPE, ZNF34, AL391069.3, ENSG00000224647,
MIB2, NEURL4, FLYWCH1, CREBBP, TSTD3, BACH2, RNF44, CHD1, LMO7, BTF3L4, S100A11, GMCL1, RN7SL2, ZC2HC1A, NDUFB5, NFX1, FUBP1, ASB5, PRKAB2, PSCA, AC134349.1, LINC02366, PLEKHF2, MIR3613, CHCHD4,
ZNF780B, PPM1B, HSPBP1, ENSG00000236527, C14orf93, VWC2L, OCEL1, ZMYM6, COQ8A, ENSG00000273674, ASXL1, LOC105372435, RBM4, CCDC9B, PTK2B, BIN1, TNFSF9, S100A14, NDUFC1, RAB33B, ENSG00000279901, ACTN3, ZNF84-DT, SFR1, MCRIP2,
AC010654.1, AC127002.2, MICU1, ENSG00000272139, ODAD1, OTUB1, RSAD1, VTRNA1-1, OXCT1, EFCAB13, EFHB, SCARNA16, CEP152, IER3, PSAP, SNRPA, AC027031.2, LOC100507250, DKKL1, CDC42EP4, ERCC6, ZNF672, KCTD5, TTLL13, WDR87,
FRMD4B, FKBP2, TPRKB, SLC67A1, SLC2A4, TAB3, C6orf89, DMWD, EIF4B, RRP1, HSPA1L, ZFP1, CSNK1G2, ZC3H3, ZNF318, AC008608.2, RAD50, CCDC163, RAD23A, SMARCC1, MRPL45, MAP2K3, RNF111, MTRF1L, ZC3H7A,
TOB2, ZP3, EPG5, ANKRD11, EBF1, FRG1-DT, AJ009632.2, UBAP2L, TBC1D13, ZNF18, ANKRD13C, UBE2R2, NDFIP2-AS1, VKORC1, H2BC6, NPTN, FRA10AC1, TP53, HS3ST3B1, GTPBP2, SEC22A, IWS1, TAOK3, FANCL, CRY1,
MRPS11, ENSG00000253320, FGF1, BICRAL, ULBP1, DBF4B, SLC35F3, FASN, ENSG00000235910, UBALD1, FRS3, CWC15, RIOK3, ENSG00000260927, PRRT3-AS1, ZSWIM9, NBR1, DDX41, SNHG33, SDHA, DUSP6, SLC24A1, CCDC7, CFH, RETSAT,
ZNF584, ENSG00000228624, RBSN, SCAMP3, AL138831.2, IL17RA, WDR45, CFL1P1, IGFBP3, HCN3, ENSG00000277035, UTP3, RNU6-554P, CPEB2-DT, IRF3, LRP3, TULP4, GATAD1, RAD51, NDUFAF5, MT-TD, TYW1, CHD3, ENSG00000262304, DGCR2,
EIF1AX, ENSG00000279086, CBX5, FBXO32, ESCO2, AC008572.1, ABCB9, TMEM131L, AC127496.3, OXR1, RUMY2, PCGF2, EIF1AD, GRPEL1, ENSG00000278952, SHOC2, ADO, MRPL28, ZNF581, CCDC83, INTS15, SPECC1, NRM, LOC105372165, TFPT,
HAUS6, NUMA1, KMT5C, SUDS3, ING4, MPC2, ZNF143, GATAD2B, ATP6V0C, ZBTB38, CD80, GGPS1, ENSG00000226133, LIAS, ATP6V0A1, LBR, NDUFAB1, BPNT1, PCGF3-AS1, PYGO2, BCLAF1, EIF4H, CLCN6, DRAM2, ENTPD1-AS1,
ITGA3, CRTC2, GPR137, STUM, NDUFS4, PSMB9, KIFC2, R3HDM1, AP1S2, PTBP1, TBC1D4, ARPIN-AP3S2, ICAM4-AS1, MRPL34, ENSG00000255992, CFAP300, RWDD3-DT, EPHA5-AS1, ENSG00000277072, CLCN5, STRC, CARM1, BLTP2, FBXL19, PPAN-P2RY11,
LIN54, RACGAP1, GAS5, COL1A1, MRNIP-DT, ZNF37BP, VTRNA1-2, CELF1, ALDH3A1, ILK, PHPT1, MAP2, MED11, UGP2, QRICH1, GAN, C19orf47, PEF1, NFKBIA, GPR141, PPP1R15A, SPTLC1, AC123595.2, ARRDC3, ADAMTS3,
MRPL47, SIK2, TLL2, RPS17, PAGR1, VAMP4, CLNS1A, DCTN5, IFT56, PRAF2, EFCAB7, CLN5, CRNKL1, ITGA1, MRPL24, CNTNAP1, SLC7A5, SOX9-AS1, MAP3K4, PUS1, RSPH3, ATP5MJ, RTL10, COMMD6, FBXL9P,
COX7C, PDS5A, PLSCR4, MLST8, RMP24, S100A2, CKS2, NCOA7, CCDC174, ADPRS, DNA2, AL450344.3, MIGA2, CORO7, NFIB, TTI2, ZFR, ACER2, DCUN1D2, RBMS2, TMEM106A, PROSER3, SELENOT, ANKRD24, THEM6,
TRIM47, FOS, ANGEL2, CPE, RAD21, SEC14L1, TIMM29, GTF2H2C, FNDC3B, AC135048.3, FRG1, DDX52, NUDC, ITFG1, ARHGEF17-AS1, MIR1915HG, MAPDA, TUBE1, ENSG00000228293, ST20, UNC79, AC011498.1, OS9, STMN3, FNIP1,
RPL3, CNTRL, PDZD2, METTL2A, MRPS23, HOXA10-HOXA9, PIPOX, SAP30, LMNA, AC074032.1, MORF4L1, ENSG00000260000, PDE7B, MIR3188, TFAM, ENSG00000280177, CYP2R1, DHDDS, HSCB, FLNB, IPO7, HEXB, ENOX2, LINC01275, LOC124901355,
SCAI, SASH1, VPS26A, AC009309.1, DYNC1I2, PHKB, SPG21, BTAF1, ENSG00000250048, ANGPTL2, CELSR3, SRSF4, CCNK, TCTN1, AC083843.2, VPS28, RPL23, LSM4, TGDS, TLE1-DT, MARCHF5, ENSG00000231170, BCS1L, HNRNPD, ATAD5,
LAMC1, ZNF14, PLEKHG3, MED21, LRRC8A, ZNF892, SOCS3-DT, ENSG00000267422, PAX6, TGOLN2, LTAP1, RNVU1-4, AL161937.1, PLAUR, AL451085.1, RANBP6, NMRK1, ACOX3, ENSG00000264057, BEND3, CSE1L, ENSG00000260742, VSIG10, CLUH, PARD6A,
TFB2M, PRMT3, PRPF31, TMEM59, ABCB6, NOL3, TBX3, CANX, ABCC3, ENSG00000233246, AC068724.1, NARS2, MMACHC, DALRD3, LOC124906195, GTPBP3, LAMTOR4, ENSG00000245526, LRCH4, ABT1, MRPS30, AC004825.2, SIPA1L3, EMC7, ARB2A,
SNORA26, KDELR2, CLDND1, TPRN, RFFL, FKBP3, ZNF740, ABCA5, IFT70B, RTN4, AFF4-DT, PRKAR2A-AS1, SNORA16A, NDUFA5, CERS5, ENSG00000265257, TIAL1, MIR6853, ODAD4, EEF1B2, AC114956.1, KITLG, CHILL1, ATF3, FAN1,
TMEM105, PIK3CB, PSMD3, SECISBP2L, SWAP70, TRAPPC6B, LOC105369885, DDX5, ARRB2, ME2, SNU13, PLEKHA8P1, CLCF1, USP48, NACC1, SMU1, PSMD6, CAPN5, CLIC4, IFRD1, POLR3K, SYCE2, CCDC18, AL390066.1, AC005523.1,
CASP8, FSTL3, ENSG00000273432, YAP1-DT, TIMM44, LINC00886, EHD2, SNHG5, ARF1, PSTK, AC001226.1, FTSJ1, RAD54L, AL031665.2, STMP1, STXBP3, ENSG00000237193, DHX34, ZFP36L1, ENSG00000269038, RPS19BP1, ARPC1A, SLC25A11, TMOD1, LRRC8C,
B4GAT1-DT, TPRA1, C19orf25, ENSG00000206828, CCT6B, FOXP2, SRFBP1, PICALM, COPA, UBR4, MEF2D, ECSIT, LPP, CDKL3, TSC22D1-AS1, CSNK1A1, METAP1D, PHOSPHO2, PLIN3, ELOVL3, PEX2, AC096920.1, DPH5, ZNF652-AS1, COMMD9,
YTHDC1, LMBR1L, TOB1, CDK4, RINT1, FHIP1A-DT, DNM2, TFAP2A, PSMD1, CIT, ZSCAN12, ANKRD12, C19orf53, SLC35A5, C1orf50, PPTC7, AC010336.1, DMAC2L, ANKRD54, MELK, LMF2, CIC, FAM227B, UBE2B, FBXL3,
TMEM209, PRR13, MRPS31, ASCC3, TSC2, ZC3HC1, RAD23B, ENSG00000278388, MAPK1IP1L, GIPC2, ENSG00000258101, CDC40, RASSF1-AS1, COMTD1, U2AF2, ENSG00000267278, E4F1, CAMKMT, H2BC12, ENSG00000224988, GFPT1, HTD2, NDUFAF6, TEDC1, ATP10D,
PIGC, UBIAD1, GATB, RPL34, ZNF232-AS1, LINC00473, PRC1, ZBTB12, G6PC3, MRPS34, MGRN1, RND3, ZNRF3, TLR1, TPGS2, HBS1L, TMED4, SUCLG1, ABCF3, SFSWAP, SPAST, AL137856.1, CAMLG, TMEM101, CCDC30,
NAE1, BRD8, SESN1, LOC101929408, C6orf62, ABLIM2, OBSL1, ENSG00000225727, ZNF160, PGK1, AP000350.5, ANKRD46, NUP54, ENSG00000205622, ENSG00000280155, ATOSB, HECTD1, FRRS1, HOOK2, FAM149B1, RAB1B, MET, CREB3, SEC14L5, DNAJC9,
ENSG00000228750, ENSG00000256966, MED23, HRCT1, MBD4, CCP110, FBXW2, PCNX1, MT1X, CMTR1, ENSG00000255198, EPHA1, TMEM205, IL1RAP, CCNL2, EMSY-DT, ZFAT, TMCC2, INTS12, APOOL, AGA, TZMP1, ENSG00000277524, TLCD3B, RIOK2,
USP38, PELO, SNHG11, LOC124900193, PMF1, TTC14, MIR3678, DHX8, LSM7, MPHOSPH10, ENSG00000273004, LINC02985, MIR5708, H1-4, NTHL1, GBP1, MUTYH, ZCCHC7, SRP9, LINC01010, ENSG00000249846, PNRC1, DPH6-DT, DRG2, CMPK1,
MIR5695, LURAP1L, GUK1, GNL2, DENND2B, TCTA, RPS16, SOCS7, PRMT7, PLXND1, HNRNPU, TPI1P2, CCDC80, ACIN1, ODR4, MTRR, LDHA, ENSG00000245904, NHERF2, FOXC1, AP005120.1, NPAS1, GCLC, SLC2A4RG, COL5A1,
INKA2, ESCO1, IVNS1ABP, KRT7, IPO11, RGS14, TSPAN6, CFAP68, ZNF148, SHQ1, SNX3, ORC3, AC092944.1, GDAP2, SYNE1-AS1, UROD, ENSG00000258704, PATL1-DT, SEC22B, MGAT5, AL353771.1, NUDCD3, ZNF175, TMED7, RCAN1,
CBLB, ENSG00000273049, AIRIM, 7SK, ENSG00000226355, SZRD1, PPP2CB, KLHL8, BAIAP3, NUDT9, CREB5, CHRNA5, RAD9B, DDX56, ENKD1, POT1, TES, B4GALT1, LOC101927993, RUSC1, GNB2, ARHGEF37, STK36, ENSG00000271853, FAM174A-DT,
SIPA1, MKRN1, EHHADH, ASCC2, HNRNPL, RBM25, VAV3, SNORA13, LOC101929566, NUDT16, RNF25, CFAP298-TCP10L, RNF139, PKMYT1, CCDC90B, SNHG1, TMBIM6, LENG8, AURKA, UPF3A, OLFML2A, POLE2, LINC02236, PMM1, DUSP7,
TAOK1, ENSG00000259164, ORC5, TDP2, FBXW8, CCDC85A, RSRC2, MEN1, SETD3, AL021878.2, ITPRID2, RN7SL774P, PDE4C, ADAMTS6, ARID3B, C1QTNF1-AS1, RPS20, LAMP1, MRPL44, ECD, NHERF1, SNRNP25, MUC1, BCL2L12, FZR1,
RB1, SEMA3D, COMMD10, GBA1LP, C10orf88B, STIM2, TUFM, SEPTIN9, E2F1, TOMM6, CNOT10, HEBP2, AL162591.2, XRN1, ENSG00000279584, NUCB1, EFCAB5, HDAC2, RRAGC-DT, CAVIN2, GLIPR1L2, PEX11A, PARN, HSPB1, PSMC1,
MIA3, IST1, LRIG2-DT, LPL, ZNF106, AMN1-AS1, CUEDC1, EMC8, RBM48, COX7B, CFAP298, MSANTD3, ALKBH3, RANBP10, ZBTB20, NUP42, HPSE, ENSG00000259943, CARD19, ABHD13, TECR, CAPN2, AMACR, GRN, EIF2A,
KMT5A

Factor: ASF1A (anti-silencing function 1A histone chaperone)
